Organism: Caenorhabditis elegans
Source: TFLink, small- and large-scale evidence

Targets (3):
gcy-33, mrps-28, sre-23

Transcription factor: tra-4 (Zinc finger protein tra-4)
